# MP_ABNORMAL_NEURAL_CREST_MORPHOLOGY

Organism: Mus musculus
Source: MSigDB 2026.2.Mm, Mammalian Phenotype Ontology

any structural anomaly of the specialized region of ectoderm found between the neural ectoderm (neural plate) and non-neural ectoderm and composed of highly migratory pluripotent cells that delaminate in early embryonic development from the dorsal neural tube and give rise to an astounding variety of differentiated cell types

Members (33):
- Efnb2 (ephrin B2)
- Kitl (kit ligand)
- Fgfr1 (fibroblast growth factor receptor 1)
- Phox2b (paired-like homeobox 2b)
- Rps7 (ribosomal protein S7)
- Sox10 (SRY (sex determining region Y)-box 10)
- Ptk7 (PTK7 protein tyrosine kinase 7)
- Nf1 (neurofibromin 1)
- Ltbp1 (latent transforming growth factor beta binding protein 1)
- Six1 (sine oculis-related homeobox 1)
- Pax2 (paired box 2)
- Kit (Kit proto-oncogene receptor tyrosine kinase)
- Fscn1 (fascin actin-bundling protein 1)
- Rtel1 (regulator of telomere elongation helicase 1)
- Zic2 (zinc finger protein of the cerebellum 2)
- Gli3 (GLI-Kruppel family member GLI3)
- Sh3pxd2b (SH3 and PX domains 2B)
- Kdr (kinase insert domain protein receptor)
- Med23 (mediator complex subunit 23)
- Gbx2 (gastrulation brain homeobox 2)
- Ets1 (Ets proto-oncogene 1, transcription factor)
- Tcof1 (treacle ribosome biogenesis factor 1)
- Hhat (hedgehog acyltransferase)
- Nedd4 (neural precursor cell expressed, developmentally down-regulated 4)
- Ret (ret proto-oncogene)
- Edn3 (endothelin 3)
- Pdgfra (platelet derived growth factor receptor, alpha polypeptide)
- Mrtfb (myocardin related transcription factor B)
- Pax9 (paired box 9)
- Cited2 (Cbp/p300-interacting transactivator, with Glu/Asp-rich carboxy-terminal domain, 2)
- Ncstn (nicastrin)
- Zeb2 (zinc finger E-box binding homeobox 2)
- Kifbp (kinesin family binding protein)

Exact source: MP:0009846
